Melanocytic nevus
Homo sapiens, Enrichr library DisGeNET

Set type: genes associated with a disease
Resource: https://www.disgenet.org

Genes (202):
ACD, AD12, ADRB2, AIMP1, AKT1, AMACR, ANXA5, ARHGAP24, ATP2A2, BAD, BAP1, BCL2, BIRC7, BRAF, CASP6, CCND1, CD34, CDK4, CDK6, CDKN1A, CDKN1C, CDKN2A, CDKN2B, CDKN2D, CIB2,
CITED1, CLOCK, COL3A1, COL5A1, CPPED1, CREBBP, CRY1, CTNNBIP1, CTSD, CXCL8, CYP24A1, CYP26C1, DICER1, DPH3, EGF, EGFR, EIF2S1, EIF4E, EIF5A2, EPHB2, ERBB2, ERCC2, ERVW-1, ESPN, EZH2,
FGF13, FGF2, FGFR2, FGFR3, FOS, GAB2, GH1, GLB1, GNAQ, GPC3, H1-4, HCCS, HDAC1, HGF, HIF1A, HLA-G, HOXA11, HPS1, HRAS, HSP90AA1, HSPA8, IGF1R, IGF2, IGFBP7, IRF4,
KDM5B, KHDC3L, KIF20A, KISS1, KIT, KLLN, KRAS, KRT4, LBX1, LEMD3, LGALS3, LGALS9, LINC00328, LRIT1, LRP2, MAGEA1, MAGED4, MAGED4B, MAOA, MAP2, MAP2K7, MAPK1, MC1R, MCAM, MCM3AP,
MDM2, METAP2, MGMT, MIA, MIB1, MIR155, MIR200C, MIR21, MIR210, MIR34A, MIRLET7C, MITF, MKI67, MMP1, MPL, MSH2, MT-CO2, MTAP, MTG1, MYB, MYC, NF1, NID1, NLRP7, NME1,
NOS2, NQO1, NRAS, NRP2, OCA2, OPN1LW, PAG1, PAM, PARP1, PAX3, PAX4, PAX9, PCBP4, PCNA, PHLDA1, PIK3CA, PLA2G6, PLXND1, POT1, PPARG, PPP1R13L, PRAME, PRKAR1A, PRKCB, PTCH1,
PTCH2, PTEN, PTGS2, PTPN11, PYCARD, RAB8A, RAC1, RAF1, RAG2, RASSF1, RBM28, REXO6P, RIPK3, RREB1, S100A1, S100A6, S100B, SDHB, SDHC, SDHD, SEC23B, SERPINF1, SHCBP1, SHOX, SLC12A9,
SLC2A1, SMARCAL1, SOCS1, SOX10, SPARC, STK11, STS, SUFU, SUZ12, TERF2IP, TERT, TFAP2A, TGFB1, TGFB3, TGFBR2, TLR4, TP53, TP63, TP73, TRIM37, TRPV1, TUFM, TYR, USP39, VCAN,
XAF1, XRCC3
